Organism: Canis lupus familiaris
Source: Gene Ontology annotations
Aspect: biological process
Evidence codes: IEA electronic annotation

Genes annotated directly (1):
- SCARB2 (scavenger receptor class B member 2): involved in, IEA

Further genes annotated to more specific terms (27):
ACTN3, CBFA2T3, EP300, FLCN, HDAC4, HIF1A, INS, JMJD8, MLXIPL, NCOR1, NUPR1, OGT, PFKFB1, PHKA1, PPP1R3B, PPP2CA, PRKACA, PRKAG1, PRKAG2, PRKAG3, PRXL2C, PSEN1, SIRT6, SLC2A6, TIGAR,
TRIM63, ZBTB7A

GO term: regulation of carbohydrate catabolic process
Any process that modulates the frequency, rate, or extent of the chemical reactions and pathways resulting in the breakdown of carbohydrates.
Identifier: GO:0043470
Parent terms: is a regulation of carbohydrate metabolic process; is a regulation of catabolic process
Regulates: regulates carbohydrate catabolic process
Child terms with annotated genes: regulation of glycogen catabolic process (3); regulation of glycolytic process (25); regulation of pentose-phosphate shunt (1)
